female
Brugia malayi, WormBase anatomy annotations

Gonochoristic organism that can produce female gametes.

Identifier: WBbt:0008595
Parent terms: is a organism

Genes expressed here: enriched, WBPaper00041323 (20):
- Bm11304 (Alcohol dehydrogenase I, putative;Uncharacterized protein)
- Bm13685 (retinoblastoma-binding protein., putative)
- Bm15601 (ncRNA)
- Bm1804 (DJ-1 family protein;Uncharacterized protein)
- Bm4209 (putative FAD-dependent oxidoreductase YEL047C, putative)
- Bm4261 (small heat shock protein - nematode, putative)
- Bm500 (Src substrate cortactin, putative)
- Bm6061 (Hypothetical UPF0205 protein C40H1.5 in chromosome III precursor, putative)
- Bm8594 (cytidine deaminase, identical)
- Bm9712 (oxidoreductase, short chain dehydrogenase/reductase family protein)
- Bma-cyn-11 (peptidyl-prolyl cis-trans isomerase 11, putative)
- Bma-dlat-1 (dihydrolipoamide S-acetyltransferase, putative)
- Bma-far-1 (BM20, putative)
- Bma-gob-1 (trehalose-6-phosphate synthase, putative)
- Bma-nono-1 (WD-repeat protein WDC146, putative)
- Bma-pdi-3 (transglutaminase, putative)
- Bma-pfn-1 (Uncharacterized protein)
- Bma-pqn-27 (Uncharacterized protein)
- Bma-snr-5 (Uncharacterized protein)
- Bma-ssl-1 (SNF2 family N-terminal domain containing protein)
